Organism: Mus musculus
Source: MSigDB 2026.2.Mm, Mammalian Phenotype Ontology

Members (21):
Il6st Il21r Lat Cyrib Coro1a Il2rg Ikzf1 Itpkb Was Dtx1 Zap70 Cd247 Lcp2 Ptpn22 Cdk6 Nfkbid Il2 Lck Orai1 Fyn Ptprc

Gene set: MP_ABNORMAL_THYMOCYTE_ACTIVATION
anomaly in the process of producing activated thymocytes from naive thymocytes
Exact source: MP:0003850
